Compound: DNDI1417055
Species: Homo sapiens
Database: DGIdb

Targets (9):
- ALDH1A1 (aldehyde dehydrogenase 1 family member A1): DTC
- BAZ2B (bromodomain adjacent to zinc finger domain 2B): DTC
- CBX1 (chromobox 1): DTC
- EHMT2 (euchromatic histone lysine methyltransferase 2): DTC
- KDM4A (lysine demethylase 4A): DTC
- KDM4E (lysine demethylase 4E): DTC
- L3MBTL1 (L3MBTL histone methyl-lysine binding protein 1): DTC
- MITF (melanocyte inducing transcription factor): DTC
- PLK1 (polo like kinase 1): DTC
